Abnormal sputum
Homo sapiens, Human Phenotype Ontology gene annotations

Abnormal appearance of material expectorated (coughed up) from the respiratory system and that is composed of mucus but may contain other substances such as pus, blood, microorganisms, and fibrin.

Identifier: HP:0032016
Synonyms: Abnormal sputum morphology
Parent terms: is a Abnormal respiratory system morphology
Child terms with annotated genes: Hemoptysis (90); Lithoptysis (53); Increased sputum production (1)

Genes with this phenotype in their diseases (53):
- BRWD1 (bromodomain and WD repeat domain containing 1): Primary ciliary dyskinesia (ORPHA:244, frequent)
- CCDC39 (coiled-coil domain 39 molecular ruler complex subunit): Primary ciliary dyskinesia (ORPHA:244, frequent)
- CCDC40 (coiled-coil domain 40 molecular ruler complex subunit): Primary ciliary dyskinesia (ORPHA:244, frequent)
- CCNO (cyclin O): Primary ciliary dyskinesia (ORPHA:244, frequent)
- CFAP221 (cilia and flagella associated protein 221): Primary ciliary dyskinesia (ORPHA:244, frequent)
- CFAP298 (cilia and flagella associated protein 298): Primary ciliary dyskinesia (ORPHA:244, frequent)
- CFAP300 (cilia and flagella associated protein 300): Primary ciliary dyskinesia (ORPHA:244, frequent)
- CFAP74 (cilia and flagella associated protein 74): Primary ciliary dyskinesia (ORPHA:244, frequent)
- CLXN (calaxin): Primary ciliary dyskinesia (ORPHA:244, frequent)
- DAW1 (dynein assembly factor with WD repeats 1): Primary ciliary dyskinesia (ORPHA:244, frequent)
- DNAAF1 (dynein axonemal assembly factor 1): Primary ciliary dyskinesia (ORPHA:244, frequent)
- DNAAF11 (dynein axonemal assembly factor 11): Primary ciliary dyskinesia (ORPHA:244, frequent)
- DNAAF19 (dynein axonemal assembly factor 19): Primary ciliary dyskinesia (ORPHA:244, frequent)
- DNAAF2 (dynein axonemal assembly factor 2): Primary ciliary dyskinesia (ORPHA:244, frequent)
- DNAAF3 (dynein axonemal assembly factor 3): Primary ciliary dyskinesia (ORPHA:244, frequent)
- DNAAF4 (dynein axonemal assembly factor 4): Primary ciliary dyskinesia (ORPHA:244, frequent)
- DNAAF5 (dynein axonemal assembly factor 5): Primary ciliary dyskinesia (ORPHA:244, frequent)
- DNAAF6 (dynein axonemal assembly factor 6): Primary ciliary dyskinesia (ORPHA:244, frequent)
- DNAH1 (dynein axonemal heavy chain 1): Primary ciliary dyskinesia (ORPHA:244, frequent)
- DNAH11 (dynein axonemal heavy chain 11): Primary ciliary dyskinesia (ORPHA:244, frequent)
- DNAH5 (dynein axonemal heavy chain 5): Primary ciliary dyskinesia (ORPHA:244, frequent)
- DNAH7 (dynein axonemal heavy chain 7): Primary ciliary dyskinesia (ORPHA:244, frequent)
- DNAH9 (dynein axonemal heavy chain 9): Primary ciliary dyskinesia (ORPHA:244, frequent)
- DNAI1 (dynein axonemal intermediate chain 1): Primary ciliary dyskinesia (ORPHA:244, frequent)
- DNAI2 (dynein axonemal intermediate chain 2): Primary ciliary dyskinesia (ORPHA:244, frequent)
- DNAJB13 (DnaJ heat shock protein family (Hsp40) member B13): Primary ciliary dyskinesia (ORPHA:244, frequent)
- DNAL1 (dynein axonemal light chain 1): Primary ciliary dyskinesia (ORPHA:244, frequent)
- DRC1 (dynein regulatory complex subunit 1): Primary ciliary dyskinesia (ORPHA:244, frequent)
- DRC2 (dynein regulatory complex subunit 2): Primary ciliary dyskinesia (ORPHA:244, frequent)
- DRC4 (dynein regulatory complex subunit 4): Primary ciliary dyskinesia (ORPHA:244, frequent)
- FOXJ1 (forkhead box J1): Primary ciliary dyskinesia (ORPHA:244, frequent)
- GAS2L2 (growth arrest specific 2 like 2): Primary ciliary dyskinesia (ORPHA:244, frequent)
- HYDIN (HYDIN axonemal central pair apparatus protein): Primary ciliary dyskinesia (ORPHA:244, frequent)
- LRRC56 (leucine rich repeat containing 56): Primary ciliary dyskinesia (ORPHA:244, frequent)
- MCIDAS (multiciliate differentiation and DNA synthesis associated cell cycle protein): Primary ciliary dyskinesia (ORPHA:244, frequent)
- NEK10 (NIMA related kinase 10): Primary ciliary dyskinesia (ORPHA:244, frequent)
- NME5 (NME/NM23 family member 5): Primary ciliary dyskinesia (ORPHA:244, frequent)
- NME8 (NME/NM23 family member 8): Primary ciliary dyskinesia (ORPHA:244, frequent)
- ODAD1 (outer dynein arm docking complex subunit 1): Primary ciliary dyskinesia (ORPHA:244, frequent)
- ODAD2 (outer dynein arm docking complex subunit 2): Primary ciliary dyskinesia (ORPHA:244, frequent)
- ODAD3 (outer dynein arm docking complex subunit 3): Primary ciliary dyskinesia (ORPHA:244, frequent)
- ODAD4 (outer dynein arm docking complex subunit 4): Primary ciliary dyskinesia (ORPHA:244, frequent)
- OFD1 (OFD1 centriole and centriolar satellite protein): Primary ciliary dyskinesia (ORPHA:244, frequent)
- RPGR (retinitis pigmentosa GTPase regulator): Primary ciliary dyskinesia (ORPHA:244, frequent)
- RSPH1 (radial spoke head component 1): Primary ciliary dyskinesia (ORPHA:244, frequent)
- RSPH3 (radial spoke head 3): Primary ciliary dyskinesia (ORPHA:244, frequent)
- RSPH4A (radial spoke head component 4A): Primary ciliary dyskinesia (ORPHA:244, frequent)
- RSPH9 (radial spoke head component 9): Primary ciliary dyskinesia (ORPHA:244, frequent)
- SPAG1 (sperm associated antigen 1): Primary ciliary dyskinesia (ORPHA:244, frequent)
- SPEF2 (sperm flagellar and cilia associated 2): Primary ciliary dyskinesia (ORPHA:244, frequent)
- STK36 (serine/threonine kinase 36): Primary ciliary dyskinesia (ORPHA:244, frequent)
- TTC12 (tetratricopeptide repeat domain 12): Primary ciliary dyskinesia (ORPHA:244, frequent)
- ZMYND10 (zinc finger MYND-type containing 10): Primary ciliary dyskinesia (ORPHA:244, frequent)

Further genes annotated to more specific terms (89):
ACTA2, ACVRL1, ARPC5, BTNL2, C4A, CCR1, CEACAM3, CEACAM6, CFTR, CLCA4, CLEC7A, COL3A1, COL5A1, COL5A2, CTLA4, DCTN4, DNASE1L3, EDNRA, EFEMP2, EIF2AK4, ELN, ENG, ERAP1, F5, FAS,
FBN1, FCGR2A, FOXE3, GCLC, GDF2, GIMAP5, GSTM3, HEY2, HFE, HLA-B, HLA-DPA1, HLA-DPB1, HLA-DRB1, HMOX1, IFNG, IFNGR1, IL10, IL12A, IL12A-AS1, IL12B, IL17F, IL17RA, IL17RC, IL23R, KCNN4,
KLRC4, LOX, MAT2A, MEFV, MFAP5, MIF, MLX, MYH11, MYLK, PRKG1, PRTN3, PTPN22, SCNN1A, SCNN1B, SCNN1G, SERPINA1, SLC11A1, SLC26A9, SLC34A2, SLC6A14, SLC9A3, SMAD2, SMAD3, SMAD4, SOX17,
STAT4, STX1A, TGFB1, TGFB2, TGFB3, TGFBR1, TGFBR2, THSD4, TLL1, TLR4, TRAF3IP2, TSC1, TSC2, UBAC2
